Organism: Mus musculus
Source: Gene Ontology annotations
Aspect: biological process
Evidence codes: IBA biological aspect of ancestor; IDA direct assay; IEA electronic annotation; IEP expression pattern; IMP mutant phenotype; ISO sequence orthology; ISS sequence or structural similarity

Genes annotated directly (20):
- Agtr1a (angiotensin II receptor, type 1a): involved in, ISO; IEA
- Aqp1 (aquaporin 1): involved in, ISS; IEA; ISO
- Casp9 (caspase 9): involved in, IDA PMID:15944155
- Ddit4 (DNA-damage-inducible transcript 4): acts upstream of or within, IDA PMID:17556672
- Eif4e (eukaryotic translation initiation factor 4E): acts upstream of or within, IDA PMID:17556672
- Eif4ebp1 (eukaryotic translation initiation factor 4E binding protein 1): acts upstream of or within, IDA PMID:17556672
- Fbxo32 (F-box protein 32): acts upstream of or within, IDA PMID:23752591
- Ifnb1 (interferon beta 1, fibroblast): acts upstream of or within, IDA PMID:21606371
- Jak2 (Janus kinase 2): acts upstream of or within, IDA PMID:21606371
- Mettl21c (methyltransferase 21C, AARS1 lysine): acts upstream of or within, IMP (occurs in osteocyte) PMID:24677265
- Mir155 (microRNA 155): acts upstream of or within, IEP PMID:24391219
- Mir21a (microRNA 21a): acts upstream of or within, IEP PMID:24391219
- Mstn (myostatin): acts upstream of or within, IDA PMID:23752591
- Nr3c1 (nuclear receptor subfamily 3, group C, member 1): involved in, ISO; IEA
- Pck1 (phosphoenolpyruvate carboxykinase 1, cytosolic): involved in, IBA
- Pck2 (phosphoenolpyruvate carboxykinase 2 (mitochondrial)): involved in, IBA
- Rps6kb1 (ribosomal protein S6 kinase B1): acts upstream of or within, IDA PMID:17556672
- Smyd3 (SET and MYND domain containing 3): acts upstream of or within, IDA PMID:23752591
- Tgfb1 (transforming growth factor, beta 1): involved in, ISO; IEA
- Trim63 (tripartite motif-containing 63): acts upstream of or within, IDA PMID:23752591

Genes annotated directly: involved in, ISO (6):
Agtr1b, Agtr2, Bmp4, Cpe, Gdnf, Hnrnpu

Genes annotated directly: involved in, IEA (12):
Atp5f1a, Star, Ccl2, Rpl32, Usp8, Tbx2, Errfi1, Serpinf1, Ass1, Foxo1, Cflar, Crh

GO term: cellular response to dexamethasone stimulus
Any process that results in a change in state or activity of a cell (in terms of movement, secretion, enzyme production, gene expression, etc.) as a result of a dexamethasone stimulus.
Identifier: GO:0071549
Parent terms: is a cellular response to glucocorticoid stimulus; is a response to dexamethasone; is a cellular response to ketone
